Organism: Homo sapiens
Source: Harmonizome dataset WikiPathways Pathways 2014
Set type: pathway

Genes (104):
ABL1 APC ARF1 ATM ATR BUB1 BUB1B BUB3 CCNA1 CCNA2 CCNB1 CCNB2 CCNB3 CCND2 CCND3 CCNE1 CCNE2 CCNH CDC14A CDC14B CDC20 CDC25A CDC25B CDC25C CDC45
CDC6 CDC7 CDH1 CDK1 CDK2 CDK4 CDK6 CDKN1A CDKN1B CDKN2A CHEK1 CHEK2 DBF4 E2F1 E2F2 E2F3 E2F4 E2F5 E2F6 EP300 ESPL1 GADD45A GSK3B HDAC1 HDAC2
HDAC3 HDAC4 HDAC5 HDAC6 HDAC7 HDAC8 KITLG MAD1L1 MAD2L1 MAD2L2 MCM10 MCM2 MCM3 MCM4 MCM5 MCM6 MCM7 MCM8 MCM9 MDM2 MEN1 MIR3620 MPEG1 ORC1 ORC2
ORC3 ORC4 ORC5 ORC6 PCNA PKMYT1 PLK1 PRKDC PTTG1 PTTG2 PTTG3P RB1 RBL1 SKP2 SMAD3 SMAD4 SMC1A TBC1D8 TFDP1 TGFB1 TP53 UBE2F WEE1 YWHAB YWHAE
YWHAG YWHAH YWHAQ YWHAZ

Gene list: Cell Cycle(Homo sapiens)
Link: http://www.wikipathways.org/instance/WP179_r70629
